Organism: Homo sapiens
Source: Harmonizome dataset Pathway Commons Protein-Protein Interactions
Set type: interacting protein
Association: protein-protein associations from low-throughput or high-throughput protein-protein interaction data
Measurement: association by data aggregation

Genes (196):
SNRPD3, OTUD7B, NFKB1, NEFH, UBC, CASP9, GDI2, MAPK8, CARD9, TSC22D3, KARS1, FADD, RPS27, FAF1, TICAM1, SORBS1, BCL10, LY96, NUCB1, HSPA5, RFFL, CEBPB, TFCP2, IKBKB, ACTA2,
APP, CTNNB1, DAP3, NOL3, HDAC7, TNFRSF1A, RALGDS, EIF2AK2, FIS1, ARHGDIA, NUCLEOLIN, TRAF2, TLR4, RIPK1, RNF135, ILK, TRIM28, RAB10, SUMO1, CDK11A, PTEN, CLIP3, AR, SPP1, PTPN6,
KRT18, PCYT1A, RDX, CLTC, CASP7, USP54, CDKN1B, FYN, CFLAR, CASP4, NUCB2, RELA, CASP2, IQGAP1, TUBA1C, MSN, ATN1, RYBP, MAPK3, KRR1, EDA2R, CD14, FASLG, TNF, BCL2,
MYO9A, HIP1, TNFRSF10A, CDK1, STK24, MAP3K14, MAPK14, PLEC, MADD, NOD1, PIAS1, PRKN, CDK11B, TICAM2, SRC, PYCARD, BAG4, CASP3, DAXX, CRADD, BAX, LYN, CARD11, XIAP, RHOA,
PSEN2, TNFSF10, MAP1LC3A, IFT57, DEDD2, MAP3K5, IFIH1, UBE2D1, PRKCI, YES1, GMEB1, UBR5, BNIP3L, SMPD1, PEA15, BIRC3, HTT, IKBKG, MAP2K7, CASP8AP2, PDIA6, TNFAIP3, DNAJC7, SYF2, UBE2V1,
CASP14, ATAD3A, VIM, TUBB, TLR3, NR1H4, CHD3, RB1, CASP10, COPS6, TRIM25, ACIN1, APAF1, MAPT, MAP4K4, CRYAB, RIPK2, CASP6, MAVS, GRIA1, MALT1, PICALM, LRRK2, HNRNPH2, MAP1LC3B,
BCAP31, KHDRBS1, SRF, TNFRSF10B, BIRC6, CHUK, TRADD, TOPORS, UBB, CUL3, FAS, PLA2G4B, PLIN4, RPS27L, RIGI, TUBA1A, USO1, EZR, PRKCZ, BCL2L1, PARP10, DDX28, IRS4, MAPK1, BIRC2,
ACTG2, USP2, BFAR, TRAF1, PSEN1, UBE2L3, CASP1, RNF34, SQSTM1, NLRC4, GZMB, TRAF6, RALBP1, BID, CDH1, PARP2, PARK7, RIPK3, TP53, DEDD, HECTD3

Set: CASP8
caspase 8, apoptosis-related cysteine peptidase. This gene encodes a member of the cysteine-aspartic acid protease (caspase) family. Sequential activation of caspases plays a central role in the execution-phase of cell apoptosis. Caspases exist as inactive proenzymes composed of a prodomain, a large protease subunit, and a small protease subunit. Activation of caspases requires proteolytic processing at conserved internal aspartic residues to generate a heterodimeric enzyme consisting of the large and small subunits. This protein is involved in the programmed cell death induced by Fas and various apoptotic stimuli. The N-terminal FADD-like death effector domain of this protein suggests that it may interact with Fas-interacting protein FADD. This protein was detected in the insoluble fraction of the affected brain region from Huntington disease patients but not in those from normal controls, which implicated the role in neurodegenerative diseases. Many alternatively spliced transcript variants encoding different isoforms have been described, although not all variants have had their full-length sequences determined. [provided by RefSeq, Jul 2008] (NCBI Entrez Gene Database, 841)
Link: http://www.ncbi.nlm.nih.gov/gene/841
